PMC11633308-NIHMS2025386-supplement-MMC2.xlsx-shRNA_KD-Name_AR
Homo sapiens, Harmonizome dataset Rummagene Transcription Factor Associations 2026

Study: PMC11633308
Set type: transcription factor
Association: gene-transcription factor associations from automated text-mining of biomedical literature
Measurement: association by text-mining

Genes (102):
APEX2, ARIH1, BMI1, CDCA7, CISD1, CISD2, CNBP, CNOT4, CPSF4, CXXC1, DDX59, DTX3L, DZIP3, EGLN1, FUS, GIN1, IRF2BP1, KDM5A, LITAF, LYAR, MBNL2, MCM10, MNAT1, NDUFS6, NR3C1,
NR5A2, NUFIP1, PAN3, PCGF1, PHF11, PHF14, PHF7, PIAS4, PML, PRR3, RBBP6, RBM4B, RC3H2, REPIN1, RFFL, RNF113A, RNF150, RNF20, RNF214, RNF26, RNF31, RNF41, RNF43, RYBP, SEC23B,
SNRNP48, TAF15, TRIM2, TRIM28, TRIM32, TRIP4, TRMU, TTF2, TUT1, U2AF1, U2AF1L4, UBR7, USP39, USP44, WBP4, YAF2, ZC3H18, ZC3H3, ZC3H7A, ZC3H8, ZC3HC1, ZCCHC10, ZCCHC24, ZCCHC7, ZCCHC9,
ZCRB1, ZCWPW1, ZDHHC5, ZFP36L1, ZFP37, ZIC3, ZMAT2, ZMAT3, ZMAT5, ZNF16, ZNF169, ZNF184, ZNF2, ZNF214, ZNF22, ZNF277, ZNF317, ZNF346, ZNF354A, ZNF385C, ZNF593, ZNF706, ZNF770, ZNF800, ZNHIT3,
ZRANB2, ZXDC
